CBX5
Homo sapiens, Enrichr library BioPlex 2017

Set type: proteins that physically interact with the named protein or belong to its complex
Resource: http://bioplex.hms.harvard.edu/

Genes (19):
ZNF354C, TAFA3, ZNF462, ZNF621, PRR14, DSN1, SUV39H2, CPLX4, LRCH3, TRIM28, TCAP, NPB, H3C1, ENSA, ZNF785, XAGE2, ZNF562, SUV39H1, ZNF764
